Organism: Macaca mulatta
Source: Gene Ontology annotations
Aspect: molecular function
Evidence codes: IEA electronic annotation

Genes annotated directly (1):
- SLC39A4 (solute carrier family 39 member 4): enables, IEA

GO term: zinc ion sensor activity
Binding to and responding, e.g. by conformational change, to changes in the cellular level of zinc.
Identifier: GO:0106219
Parent terms: is a metal ion sensor activity
